Leukemia, Lymphocytic, Chronic, B-Cell
Homo sapiens, Harmonizome dataset CTD Gene-Disease Associations

Link: http://ctdbase.org/detail.go?type=disease&acc=MESH:D015451
Set type: disease
Association: gene-disease associations by manual literature curation
Measurement: association by literature curation

Genes (74):
TNFRSF11A KLRC4 LILRA4 BMF VDR TNFSF11 MIR16-1 CLLS4 IL6 MTHFR TFRC PTGS2 IGHV3-21 CD5 MIR143 RBL2 SF3B1 C11orf21 CCND1 TOPBP1 LEF1 FARP2 SP140 IRF4 PPP2R5C
ATM MIR145 TP53 POLB ACOXL CLLS1 CLLS2 P2RX7 ARL11 QPCT BCL2 CPEB1 ITGA4 IL19 CLLS3 CLLS5 PMAIP1 CDKN2B-AS1 PRKD2 CASP3 PARP1 FAS CASP8 XIAP ABCB1
RELA TNF CDKN1B MAPK1 SERPINE1 IL4 IFNG AKT1 CASP9 CYP3A4 BAX JUN MAPK3 ICAM1 BBC3 CAT MCL1 TGFB1 NOS2 NR3C1 COL1A1 VCAM1 NFKB1 CXCL8
